# abnormal response/metabolism to endogenous compounds

Organism: Mus musculus (genes given as human orthologs)
Source: Harmonizome dataset MPO Gene-Phenotype Associations
Set type: phenotype
Association: gene-phenotype associations from phenotyping studies of knockout mice
Measurement: association by various assays depending on phenotype

altered ability or inability to metabolize or respond to substances normally present in the body (Mammalian Phenotype Ontology, MP_0003638)

Genes (91):
- ERN1 (endoplasmic reticulum to nucleus signaling 1)
- HTR2C (5-hydroxytryptamine receptor 2C)
- FOXQ1 (forkhead box Q1)
- PARP1 (poly(ADP-ribose) polymerase 1)
- CTSA (cathepsin A)
- CDKN1B (cyclin dependent kinase inhibitor 1B)
- REG1B (regenerating family member 1 beta)
- NMUR2 (neuromedin U receptor 2)
- NCOA1 (nuclear receptor coactivator 1)
- NMUR1 (neuromedin U receptor 1)
- KCP (kielin cysteine rich BMP regulator)
- IL23R (interleukin 23 receptor)
- PACS2 (phosphofurin acidic cluster sorting protein 2)
- GPER1 (G protein-coupled estrogen receptor 1)
- PLD2 (phospholipase D2)
- SCT (secretin)
- PLA2G4A (phospholipase A2 group IVA)
- VDR (vitamin D receptor)
- IL20RB (interleukin 20 receptor subunit beta)
- PAH (phenylalanine hydroxylase)
- H6PD (hexose-6-phosphate dehydrogenase/glucose 1-dehydrogenase)
- CACNA1A (calcium voltage-gated channel subunit alpha1 A)
- PYY (peptide YY)
- KAT6A (lysine acetyltransferase 6A)
- GRPR (gastrin releasing peptide receptor)
- TCF7L2 (transcription factor 7 like 2)
- CAMKK2 (calcium/calmodulin dependent protein kinase kinase 2)
- LASP1 (LIM and SH3 protein 1)
- KISS1R (KISS1 receptor)
- ESR1 (estrogen receptor 1)
- PBX1 (PBX homeobox 1)
- ADAM8 (ADAM metallopeptidase domain 8)
- HRH1 (histamine receptor H1)
- HSPA1B (heat shock protein family A (Hsp70) member 1B)
- RAMP2 (receptor activity modifying protein 2)
- LRRK2 (leucine rich repeat kinase 2)
- GNAS (GNAS complex locus)
- EPHA1 (EPH receptor A1)
- NR1I3 (nuclear receptor subfamily 1 group I member 3)
- S100A10 (S100 calcium binding protein A10)
- GNAI2 (G protein subunit alpha i2)
- ADORA1 (adenosine A1 receptor)
- POMC (proopiomelanocortin)
- TNFRSF19 (TNF receptor superfamily member 19)
- PTGER3 (prostaglandin E receptor 3)
- FABP7 (fatty acid binding protein 7)
- TGIF1 (TGFB induced factor homeobox 1)
- NOS3 (nitric oxide synthase 3)
- NT5E (5'-nucleotidase ecto)
- HDAC2 (histone deacetylase 2)
- SCTR (secretin receptor)
- IGF1 (insulin like growth factor 1)
- PRCP (prolylcarboxypeptidase)
- THRB (thyroid hormone receptor beta)
- APEX1 (apurinic/apyrimidinic endodeoxyribonuclease 1)
- HLA-E (major histocompatibility complex, class I, E)
- CYP11B1 (cytochrome P450 family 11 subfamily B member 1)
- THRA (thyroid hormone receptor alpha)
- PROS1 (protein S)
- DRD1 (dopamine receptor D1)
- ADORA3 (adenosine A3 receptor)
- NCOR1 (nuclear receptor corepressor 1)
- IL1R1 (interleukin 1 receptor type 1)
- TNFRSF1A (TNF receptor superfamily member 1A)
- GHSR (growth hormone secretagogue receptor)
- LRP2 (LDL receptor related protein 2)
- XIRP2 (xin actin binding repeat containing 2)
- TTN (titin)
- KIT (KIT proto-oncogene, receptor tyrosine kinase)
- AGTR2 (angiotensin II receptor type 2)
- MMP9 (matrix metallopeptidase 9)
- CPA3 (carboxypeptidase A3)
- PGR (progesterone receptor)
- ESR2 (estrogen receptor 2)
- RB1 (RB transcriptional corepressor 1)
- PTGS2 (prostaglandin-endoperoxide synthase 2)
- CLEC4M (C-type lectin domain family 4 member M)
- PDC (phosducin)
- AGTR1 (angiotensin II receptor type 1)
- COL3A1 (collagen type III alpha 1 chain)
- PDYN (prodynorphin)
- RNLS (renalase, FAD dependent amine oxidase)
- PTGS1 (prostaglandin-endoperoxide synthase 1)
- ACE (angiotensin I converting enzyme)
- LEPR (leptin receptor)
- ITGB6 (integrin subunit beta 6)
- DIO1 (iodothyronine deiodinase 1)
- P2RY2 (purinergic receptor P2Y2)
- CHM (CHM Rab escort protein)
- HLA-DQB1 (major histocompatibility complex, class II, DQ beta 1)
- RARG (retinoic acid receptor gamma)

Link: http://www.informatics.jax.org/searches/Phat.cgi?id=MP:0003638
